Organism: Homo sapiens
Source: Gene Ontology annotations
Aspect: biological process
Evidence codes: IEA electronic annotation; ISS sequence or structural similarity

Genes annotated directly (2):
- PDGFRB (platelet derived growth factor receptor beta): involved in, ISS; IEA
- PARVA (parvin alpha): involved in, ISS; IEA

GO term: smooth muscle cell chemotaxis
The directed movement of a smooth muscle cell in response to an external stimulus.
Identifier: GO:0071670
Parent terms: is a smooth muscle cell migration; is a cell chemotaxis
